PLAGL1 (PLAG1 like zinc finger 1)
Homo sapiens, ChEA3 tissue library, fibroblast

Content: genes co-expressed with the factor in samples of this tissue

Co-expressed genes (300):
GABRE, RP11-1212A22.4, DAB2, CH17-5A7.1, RECK, TTLL3, ALDH1L2, SLC16A7, NBPF15, FKBP9, WSB1, AC138969.4, SRSF11, CCDC57, APPL2, EHBP1, OGT, ARNT, PRDM2, R3HDM2, SEC31A, SYCP2, MKNK1, CSAD, C1orf198,
NEIL1, TBC1D24, GRIA3, DNAAF9, LIMA1, SPATA1, ZFP36L2, AHSA2P, PCDHGA8, SLIT3, CFAP97D1, ZDHHC8BP, OTUD6A, NUMBL, PABPC1L, NBPF14, SP140L, SEC24D, PLSCR4, SEPTIN1, EZH1, CEP162, FAM114A1, TBX18, AC063976.7,
VGLL3, RP11-178C3.6, BTBD19, PLA2R1, UBXN4, C1RL, GOLGA8A, GOLGA8N, ARL4AP2, CBLN3, MSRB3, TMC8, IL1R1, PKD2, SVEP1, FBLN5, STKLD1, ZC3H11A, CHCHD4P4, TNS2, SLC47A1, IFT80, ACE, BNIP3P37, ACSS1,
SEC14L4, LILRB1, TUT7, ADAM33, CHRNB3, POLH, FYCO1, SNX18, AC240274.1, CYP17A1, SPOCK1, NPIPA7, GSTM2, THNSL2, USP47, PHYHD1, NATD1, PDE4A, PRR4, GOLGA6L4, RP4-803A2.2, SREK1, CNNM1, PRSS40A, CCL22,
SSC5D, HEG1, LINC03042, USP33, PTGIS, EFEMP1, MAMLD1, FNIP1, CTD-3018O17.5, GOLGA8B, CDC42BPA, SNRPFP1, STAT2, GP2, OR4C5, ATP6V0D2, MBNL2, HECA, LUM, AGO3, NPIPA1, CAMTA2, RP11-30K9.1, RP11-107P7.6, DOCK5,
C1S, CEACAM22P, RPL37P25, NOS2P3, SSPN, ZNF662, NKTR, CSPG4P12, FUT6, CAMK2D, DCN, WASF3, TRIM58, RNF217, ELF1, STK38, ABCA8, WNT9B, ZNF621, RP11-524O24.2, ID2, BNC2, TRPV1, HFE, ZNF516,
RBMS3, RP11-58E21.1, CALCOCO1, PMP22, PLXNA3, ZEB1, KCNC2, UBAP1L, SLC13A5, NIPAL2, RUNX1, TBC1D27P, BACE1, AC074338.4, TTC3, SHOX2, CTIF, PODNL1, TRPV3, LILRB5, PAM, LENG8, LEPROT, SNX29P2, TWSG1,
IL12B, NPHS1, ZCCHC24, WDR19, FGF7, RP1-99E18.2, RP11-525G12.1, RP11-40C6.2, LRRC37A5P, RP11-903H12.5, SAMD8, CYP4F8, MOSPD2, MR1, REV3L, CA5B, LAMA4, IGHVII-30-43, RP11-203I2.2, BHMT2, LNPK, ZNF783, TRA2A, GLS, ARHGAP21,
ADGRD1, TMEM105, JAK3, CCDC80, GYG2P1, FAAH2, RP11-791G16.2, DAB1, N4BP2L2, NR1I3, PTPRM, GTF2IRD1P1, TCF23, PTPN13, ECM2, FBN1, YWHAQP5, GOLGB1, RP11-210N13.1, FHL1, RP11-668G10.2, MDS2, RP11-277P12.6, FHIP2A, NLRP12,
BRI3BPP1, DDR2, ALPK2, VPS26AP1, OSR2, CERCAM, MN1, G6PC1, AL353898.1, USP4, DMBT1L1, CEPT1, VSTM1, APOC1P1, CERKL, CLIP3, IL10, ALG1L10P, SEMA3D, CAGE1, DPYSL2, SASH1, APOF, NCCRP1, ADAMTSL4,
CYBRD1, ATP1A4, RP11-74M13.4, CCNL2, COL1A2, ANKRD45, C6orf163, RP11-428G5.7, AC129778.2, FOXF2, RP11-262M14.2, HMGB1P21, ABCA5, ZSCAN22, AC009120.3, LILRA2, SLIT2, YIPF5, LMO7, LIX1L, TRBJ2-2, TAPBP, PTGFR, SLC27A1, SNED1,
SEPTIN11, SLC35E2B, NXF1, NCOA6, ABCA6, CTD-2547L16.3, CIROZ, CEMIP, CSNK1A1, WASF1, DENND6B, AMZ2P2, LYL1, MZB1, SRGAP2C, RERG, PLA2G4E, RP4-675G8.3, GTF2IP23, BICC1, NBPF11, MFAP4, AHI1, GGT6, PATE2
